pyruvate decarboxylase deficiency
Drosophila melanogaster, Alliance of Genome Resources disease annotations

A carbohydrate metabolic disorder characterized by the buildup of lactic acid in the body and a variety of neurological problems and caused by a deficiency of one of the three enzymes in the pyruvate dehydrogenase complex.

Identifier: DOID:3649
Synonyms: ataxia with lactic acidosis; ataxia with lactic acidosis I; deficiency of pyruvic dehydrogenase; intermittent ataxia with abnormal pyruvate metabolism; intermittent ataxia with pyruvate dehydrogenase deficiency; intermittent ataxia with pyruvate dehydrogenase, or decarboxylase deficiency
Parent terms: is a carbohydrate metabolic disorder; is a mitochondrial metabolism disease; is a Pyruvate Metabolism, Inborn Errors; is a Metabolic Brain Diseases, Inborn; is a X-Linked Intellectual Developmental Disorders
Evidence codes: IEA electronic annotation

Associated genes (9):
- Las (Lipoic acid synthase): implicated via orthology, IEA based on LIAS (Hsa)
- PCB (Pyruvate carboxylase): implicated via orthology, IEA based on pyc-1 (Cel)
- Pepck1 (Phosphoenolpyruvate carboxykinase 1): implicated via orthology, IEA based on PCK2 (Hsa)
- muc (midline uncoordinated): implicated via orthology, IEA based on DLAT (Hsa), dlat (Dre)
- Pdp (Pyruvate dehydrogenase phosphatase): implicated via orthology, IEA based on PDP1 (Hsa)
- Pepck2 (Phosphoenolpyruvate carboxykinase 2): implicated via orthology, IEA based on PCK2 (Hsa)
- Pdhb (Pyruvate dehydrogenase E1 beta subunit): implicated via orthology, IEA based on PDHB (Hsa)
- Pdha (Pyruvate dehydrogenase E1 alpha subunit): implicated via orthology, IEA based on PDA1 (Sce), PDHA1 (Hsa), Pdha1 (Rno)
- CG7024 (uncharacterized protein): implicated via orthology, IEA based on PDA1 (Sce), PDHA1 (Hsa), Pdha1 (Rno)
